# 1-phosphatidylinositol-4-phosphate 5-kinase activity

Organism: Homo sapiens
Source: Harmonizome dataset GO Molecular Function Annotations 2025
Set type: molecular function
Association: gene-molecular function associations from curated gene annotations
Measurement: association by literature curation

Catalysis of the reaction: 1-phosphatidyl-1D-myo-inositol 4-phosphate + ATP = 1-phosphatidyl-1D-myo-inositol 4,5-bisphosphate + ADP + 2 H(+). (Gene Ontology, GO_0016308)

Genes (8):
- PIKFYVE (phosphoinositide kinase, FYVE-type zinc finger containing)
- PIP4K2A (phosphatidylinositol-5-phosphate 4-kinase type 2 alpha)
- PIP5K1B (phosphatidylinositol-4-phosphate 5-kinase type 1 beta)
- PIP5K1C (phosphatidylinositol-4-phosphate 5-kinase type 1 gamma)
- PIP5KL1 (phosphatidylinositol-4-phosphate 5-kinase like 1)
- PIP4K2B (phosphatidylinositol-5-phosphate 4-kinase type 2 beta)
- PIP4K2C (phosphatidylinositol-5-phosphate 4-kinase type 2 gamma)
- PIP5K1A (phosphatidylinositol-4-phosphate 5-kinase type 1 alpha)

Link: http://amigo.geneontology.org/amigo/term/GO:0016308
